microRNA: mmu-miR-1932
Species: Mus musculus
Database: DIANA-TarBase v9

Targets supported by HITS-CLIP (2):
- Gzmb (granzyme B)
- Rab8b (RAB8B, member RAS oncogene family)
